Organism: Homo sapiens
Source: Human Phenotype Ontology gene annotations

Genes with this phenotype in their diseases (2):
- GALC (galactosylceramidase): Late-infantile/juvenile Krabbe disease (ORPHA:206443, frequent)
- PRNP (prion protein (Kanno blood group)): Inherited Creutzfeldt-Jakob disease (ORPHA:282166, frequent)

Phenotype: EEG with persistent abnormal rhythmic activity
Identifier: HP:0010846
Synonyms: EEG: persistent abnormal rhythmic activity
Parent terms: is a EEG with constitutional variants
